Set: regulation of heme biosynthetic process
Species: Homo sapiens
Database: Harmonizome dataset GO Biological Process Annotations 2023
Link: http://amigo.geneontology.org/amigo/term/GO_0070453
Set type: biological process
Association: gene-biological process associations from curated gene annotations
Measurement: association by literature curation

Genes (9):
ABCB10, ABCB7, SLC6A9, SRRD, TMEM14A, TMEM14B, TMEM14C, TMEM14DP, TMEM14EP
